Set: Personality
Species: Homo sapiens
Database: Harmonizome dataset dbGAP Gene-Trait Associations
Description: Behavior-response patterns that characterize the individual. (Experimental Factor Ontology, EFO_0003947)
Set type: trait
Association: gene-trait associations curated from genetic association studies
Measurement: genetic association by data aggregation from genome-wide association and other genetic association studies

Genes (12):
- KATNAL2 (katanin catalytic subunit A1 like 2)
- RXRG (retinoid X receptor gamma)
- ARPIN (actin related protein 2/3 complex inhibitor)
- ABCG1 (ATP binding cassette subfamily G member 1)
- SPTLC3 (serine palmitoyltransferase long chain base subunit 3)
- GRM7 (glutamate metabotropic receptor 7)
- ELMOD1 (ELMO domain containing 1)
- ZNF285BP (zinc finger protein 285B, pseudogene)
- ITK (IL2 inducible T cell kinase)
- CLOCK (clock circadian regulator)
- FUNDC1 (FUN14 domain containing 1)
- DENND1A (DENN domain containing 1A)
